LOC105369748
Homo sapiens, LncTarD

Positively regulated targets (1):
- MBD2 (methyl-CpG binding domain protein 2): Hepatocellular carcinoma, ceRNA(miR-5095), cell growth(+);cell migration(+);cell invasion(+);epithelial to mesenchymal transition(+); PMID 30912130
